Kinase: BRSK2 (BR serine/threonine kinase 2)
Species: Homo sapiens
Database: KEA3, GTEx.coexp library
Content: genes co-expressed with the kinase across GTEx samples

Co-expressed genes (300):
AAK1, ABCG4, ACAP3, ACSL6, ACTL6B, ADAM11, ADAM22, ADCY1, ADD2, ADGRB3, ADGRL1, AGAP2, AGAP3, AJM1, AMER3, ANK2, ANKRD13B, AP3B2, APBA2, APBB1, APC2, ARFGEF3, ARHGDIG, ARK2C, ATP13A2,
ATP2B2, ATP2B3, ATP6V0E2, ATP6V1G2, B4GALNT1, B4GALNT4, BEGAIN, BEND6, BRINP1, BRSK1, BSN, C14orf132, CA10, CA11, CACNA1A, CACNA1B, CACNB4, CACNG2, CACNG7, CADM3, CALM1, CALN1, CAMK2B, CAMK2N2, CAMK4,
CAMKK2, CARMIL3, CCDC177, CDH10, CDH18, CDH22, CELF4, CELF5, CELSR3, CEND1, CHN2, CKMT1B, CLASP2, CLIP3, CLSTN1, CLSTN3, CLVS2, CNKSR2, CNTNAP1, CPLX2, CPNE9, CPT1C, CRMP1, CRTC1, CXXC5,
DENND6B, DGCR5, DIRAS2, DISP2, DLG4, DNM1, DNM3, ECE2, ELAVL3, ENO2, FAM131B, FAM131C, FAM171A2, FAM241B, FBXO41, FBXO44, FGF17, FRS3, FSD1, FUT9, GABRA1, GABRB2, GABRD, GALNT13, GALNT9,
GDAP1, GDAP1L1, GDI1, GOLGA7B, GPR137C, GPR148, GPR158, GPR162, GPRIN1, GRIA4, GRIK2, GRIN1, GRIN2C, GRIPAP1, GRM1, HID1, HPCAL1, HTR5A, IGDCC3, IGLON5, IGSF21, IGSF8, IQSEC2, IQSEC3, JPH4,
KCNA1, KCNA2, KCNAB3, KCNC1, KCND2, KCNJ9, KCNK9, KCNQ2, KCNT1, KCTD2, KCTD8, KHDC1, KIAA0319, KIAA0513, KIF1A, KIF5C, KIFC2, KLC1, KLC2, KNDC1, KRTAP5-AS1, LHFPL4, LINC01284, LINC01750, LINC02693,
LZTS3, MADD, MAGEE2, MAPK8IP2, MAPK8IP3, MAPK9, MAPT, MAST1, MCF2L, MEGF11, MGAT3, MMP24, MYT1, NAP1L2, NDRG3, NDRG4, NDST3, NECAP1, NEUROD2, NMNAT2, NOS1AP, NPTX1, NRG4, NRXN2, NTM,
NYAP1, OPCML, PABPC1L2A, PAK5, PANX2, PARD6A, PAX6, PCDHA1, PCDHA11, PCDHA5, PCDHA8, PCLO, PCNX2, PDZD4, PDZD7, PGBD5, PHYHIP, PODXL2, PPFIA4, PPM1H, PPP2R5B, PRKCZ, PRR36, PRRT1, PRRT2,
PSD3, PTPRR, PURG, PVALEF, RAB15, RAB26, RAB3IP, RABL6, RALYL, RASGRF1, RBFOX3, REEP2, RGS11, RGS7, RHBDL1, RIMS1, RIPPLY2, RIT2, RNF112, RNF144A, RNFT2, RPS6KL1, RTN1, RTN4R, RUNDC3A,
SALL2, SAMD14, SBK1, SCAMP5, SCN2A, SCN2B, SCRN1, SCRT2, SEPTIN3, SEZ6, SEZ6L2, SH3GL2, SLC12A5, SLC25A22, SLC2A11, SLC35F3, SLC6A7, SLC8A2, SNAP25, SNAP25-AS1, SNAP91, SNCB, SPOCK2, SPTAN1, SPTBN4,
SRGAP3, SRRM3, SRRM4, STMN2, STMN3, STX1B, STXBP1, STXBP5L, SV2A, SV2B, SYBU, SYN1, SYNGR1, SYT3, SYT4, SYT9, TBC1D24, TCEAL6, TEX14BP, TFAP2E, TMEM132E, TMEM145, TMEM151B, TMEM163, TMEM178A,
TMEM229B, TMEM240, TMEM266, TMEM59L, TRIM46, TRIM67, TRIM9, TRPM3, TTBK1, TTC7B, TTC9B, TUBB4A, UBAP1L, UNC13A, UNC5A, UNC79, UNC80, VAMP2, VPS53, VSX1, XKR7, YPEL4, ZBTB18, ZFYVE28, ZIC5
